TG(18:2(9Z,12Z)/20:4(5Z,8Z,11Z,14Z)/20:5(5Z,8Z,11Z,14Z,17Z))
Homo sapiens, Harmonizome dataset HMDB Metabolites of Enzymes

Link: http://www.hmdb.ca/metabolites/HMDB52692
Set type: metabolite
Association: protein-metabolite associations by manual literature curation
Measurement: association by literature curation

Genes (34):
- APOA1 (apolipoprotein A1)
- APOA4 (apolipoprotein A4)
- APOA5 (apolipoprotein A5)
- APOB (apolipoprotein B)
- APOC3 (apolipoprotein C3)
- APOE (apolipoprotein E)
- CD36 (CD36 molecule (CD36 blood group))
- CEL (carboxyl ester lipase)
- CES1 (carboxylesterase 1)
- CETP (cholesteryl ester transfer protein)
- CPT1A (carnitine palmitoyltransferase 1A)
- CPT1B (carnitine palmitoyltransferase 1B)
- CPT2 (carnitine palmitoyltransferase 2)
- DGAT1 (diacylglycerol O-acyltransferase 1)
- DGAT2 (diacylglycerol O-acyltransferase 2)
- LIPA (lipase A, lysosomal acid type)
- LIPC (lipase C, hepatic type)
- LIPE (lipase E, hormone sensitive type)
- LIPF (lipase F, gastric type)
- LIPG (lipase G, endothelial type)
- LPL (lipoprotein lipase)
- MGLL (monoglyceride lipase)
- MOGAT1 (monoacylglycerol O-acyltransferase 1)
- MOGAT2 (monoacylglycerol O-acyltransferase 2)
- MOGAT3 (monoacylglycerol O-acyltransferase 3)
- MTTP (microsomal triglyceride transfer protein)
- P4HB (prolyl 4-hydroxylase subunit beta)
- PLB1 (phospholipase B1)
- PNLIP (pancreatic lipase)
- PNLIPRP1 (pancreatic lipase related protein 1)
- PNLIPRP2 (pancreatic lipase related protein 2 (gene/pseudogene))
- PNPLA3 (patatin like domain 3, 1-acylglycerol-3-phosphate O-acyltransferase)
- PNPLA4 (patatin like domain 4, phospholipase and triacylglycerol lipase)
- SLC27A1 (solute carrier family 27 member 1)
